Relations of Homo sapiens ACP2 in curated interaction databases, through Pathway Commons

ACP2 interacts with ADGRG5 (IntAct/BioGRID) [PMID 28514442]; ADIRF (BioGRID) [PMID 35831314]; AKR1C2 (BioGRID) [PMID 35831314]; AP2M1 (IntAct) [PMID 37100772]; ATG9A (IntAct) [PMID 37100772]; ATN1 (IntAct) [PMID 32814053]; ATP6V0A2 (IntAct/BioGRID) [PMID 28514442]; ATP6V0E1 (IntAct/BioGRID) [PMID 28514442]; BTNL3 (IntAct/BioGRID) [PMID 28514442]; C5AR1 (BioGRID) [PMID 33961781]; C6orf47 (BioGRID) [PMID 33961781]; CANX (BioGRID) [PMID 35271311]; CBX1 (IntAct) [PMID 21888893]; CC2D1A (BioGRID) [PMID 33961781]; CD93 (IntAct/BioGRID) [PMID 28514442]; CLCN7 (BioGRID) [PMID 33961781]; CMBL (BioGRID) [PMID 35831314]; CSNK2A2 (BioGRID) [PMID 35271311]; DNAJB11 (BioGRID) [PMID 22939629]; ENTREP3 (IntAct/BioGRID) [PMID 26186194, 28514442]; EVA1B (BioGRID) [PMID 33961781]; FASN (BioGRID) [PMID 31536960]; FBXO2 (BioGRID) [PMID 33961781]; FBXO6 (BioGRID) [PMID 22268729, 33961781]; FZD7 (BioGRID) [PMID 33961781].
ACP2 interacts with GAB2 (IntAct) [PMID 32814053]; GPR151 (BioGRID) [PMID 33961781]; GPR173 (BioGRID) [PMID 33961781]; GPR85 (IntAct/BioGRID) [PMID 30021884]; HNF4A (BIND) [PMID 14988562]; HSP90AA1 (BioGRID) [PMID 31536960]; HSP90AB1 (BioGRID) [PMID 31536960]; HTR2C (IntAct/BioGRID) [PMID 28514442]; IPPK (IntAct/BioGRID) [PMID 28514442]; KCNK1 (BioGRID) [PMID 33961781]; KDSR (BioGRID) [PMID 33961781]; KLK6 (IntAct) [PMID 32814053]; LAMP1 (BioGRID) [PMID 35271311]; LGALS1 (BioGRID) [PMID 33961781]; LGALS3 (IntAct/BioGRID) [PMID 26186194, 28514442]; LGALS8 (IntAct/BioGRID) [PMID 26186194, 28514442, 33961781]; LGALS9 (IntAct/BioGRID) [PMID 28514442]; LHFPL4 (BioGRID) [PMID 33961781]; LMAN2L (IntAct/BioGRID) [PMID 28514442]; LPAR1 (IntAct/BioGRID) [PMID 26186194, 28514442]; LPAR2 (BioGRID) [PMID 33961781]; M6PR (BioGRID) [PMID 22939629]; MBLAC2 (BioGRID) [PMID 33961781]; NIF3L1 (BioGRID) [PMID 22939629]; NPC1 (BioGRID) [PMID 33144569].
ACP2 interacts with OPA3 (BioGRID) [PMID 33961781]; P2RY12 (IntAct/BioGRID) [PMID 26186194, 28514442]; PAK1 (IntAct) [PMID 32814053]; PDCD1 (IntAct/BioGRID) [PMID 28514442]; PLEC (IntAct/BioGRID) [PMID 30021884]; PMEPA1 (BioGRID) [PMID 33961781]; RIGI (BioGRID) [PMID 32513696]; RNF114 (BioGRID) [PMID 33961781]; RNF133 (BioGRID) [PMID 33961781]; RNF166 (BioGRID) [PMID 33961781]; S1PR1 (IntAct/BioGRID) [PMID 28514442, 33961781]; S1PR2 (IntAct/BioGRID) [PMID 28514442]; S1PR4 (BioGRID) [PMID 33961781]; SGCA (IntAct/BioGRID) [PMID 26186194, 28514442]; SGCD (IntAct/BioGRID) [PMID 28514442]; SLC31A1 (BioGRID) [PMID 33961781]; SLC31A2 (BioGRID) [PMID 33961781]; SLC39A5 (IntAct/BioGRID) [PMID 28514442]; SLC7A1 (IntAct/BioGRID) [PMID 28514442]; SPPL2B (IntAct/BioGRID) [PMID 28514442]; SPRING1 (IntAct/BioGRID) [PMID 28514442]; ST8SIA3 (IntAct/BioGRID) [PMID 28514442]; STX12 (IntAct/BioGRID) [PMID 26186194, 28514442]; STX7 (BioGRID) [PMID 35271311]; TAF1 (BIND) [PMID 12808131].
ACP2 interacts with TAS1R3 (BioGRID) [PMID 33961781]; TM4SF18 (BioGRID) [PMID 33961781]; TMEM192 (BioGRID) [PMID 33545068, 33961781]; TMEM74 (BioGRID) [PMID 33961781]; TNF (IntAct/BioGRID) [PMID 26186194, 28514442]; TPCN2 (IntAct/BioGRID) [PMID 28514442]; TRHR (IntAct/BioGRID) [PMID 26186194, 28514442, 33961781]; TRIM67 (BioGRID) [PMID 36215168]; UBC (BioGRID) [PMID 16196087]; UQCRFS1 (BioGRID) [PMID 22939629]; VTI1B (IntAct/BioGRID) [PMID 26186194, 28514442]; YTHDC1 (BioGRID) [PMID 34048709]; YWHAG (BioGRID) [PMID 35271311]; ZFYVE27 (IntAct/BioGRID) [PMID 28514442].